# proton transmembrane transport

Organism: Candidozyma auris
Source: Gene Ontology annotations
Aspect: biological process
Evidence codes: IEA electronic annotation

The directed movement of a proton across a membrane.

Genes annotated directly: acts upstream of or within, IEA (19):
B9J08_000020, B9J08_000831, B9J08_000867, B9J08_001005, B9J08_001150, B9J08_001360, B9J08_001677, B9J08_001701, B9J08_001784, B9J08_001893, B9J08_002699, B9J08_003508, B9J08_003518, B9J08_003537, B9J08_004593, B9J08_004933, B9J08_005221, B9J08_005285, B9J08_005509

Further genes annotated to more specific terms (1):
- B9J08_002855

Identifier: GO:1902600
Synonyms: hydrogen ion transmembrane transport; hydrogen transmembrane transport
Parent terms: is a monoatomic cation transmembrane transport
Child terms with annotated genes: proton export across plasma membrane (2)
